SMAD4-19686287-HaCaT-human
Homo sapiens, Harmonizome dataset ChEA Transcription Factor Binding Site Profiles

Study: PMID:19686287
Set type: transcription factor binding site profile
Association: gene-transcription factor binding site profile associations from low-throughput or high-throughput transcription factor functional studies
Measurement: association by data aggregation

Genes (386):
ABCA5, ABHD2, ABLIM1, ACOT9, ACTB, ADAMTS6, AFF4, AFG3L1P, AGPAT1, AGPS, AKIP1, AKIRIN1, AKR1C2, ALCAM, ANXA1, ANXA2, ANXA4, ANXA8L1, AP2B1, ARHGEF10, ARID3B, ARL14, ARL4A, ARRDC1, ATAD2,
ATP11A, ATP5MC2, ATP6V1E1, ATXN1, AVL9, B3GLCT, B3GNT5, BAIAP2L1, BBS9, BCAM, BCAT1, BLCAP, BLOC1S2, BNC1, BTG1, BTG2, C1orf116, C5orf34, CALM3, CAMKK1, CASP1, CBR4, CBX3, CCDC47, CCNL1,
CD151, CD55, CD59, CDC42BPA, CDC42EP3, CDC42EP4, CDC6, CDKN1A, CERK, CHD2, CHD9, CHP1, CLCF1, CLK2, CLPTM1, CLSTN1, COA6, COP1, COQ4, CYB5D1, CYP27C1, CYP2E1, DDX42, DEDD, DENND2B,
DENND4A, DHRS3, DIS3L, DNAJB2, DNTTIP1, DPM1, DSC2, DSG2, DST, DSTN, ECT2, EDIL3, EDN1, EEF1A1, EFNA1, EHBP1, EIF4E, EIF5, EMP1, ENAH, ENC1, ETFA, ETS2, EXO1, F11R,
F2RL1, FAM177A1, FAM53B, FANK1, FAR1, FERMT1, FGD4, FHIP2B, FHL2, FST, FUBP3, FURIN, FUT8, GAD1, GGPS1, GMNN, GNG12, GON7, GPR87, GPRC5A, GRHL3, GSS, GTF2H2, GUSBP4, H2AC17,
H2AC18, H2BC12, H2BC21, H2BC3, H2BC5, H3-7, HAPSTR1, HCAR3, HCFC1R1, HNRNPA2B1, HNRNPR, HOMER1, HS3ST2, ID1, ID3, IGFBP3, IL1R1, INPP5A, INSIG2, IRF2BP2, ITGA2, ITGA4, ITGBL1, IVL, IVNS1ABP,
JMJD1C, KANK1, KATNBL1, KCNK1, KDM5A, KIAA0753, KLF5, KLF6, KMT5B, KRT13, KRT14, KRT15, KRT17, KRT19, KRT7, LAMB3, LAMC2, LIMK2, LIN7C, LITAF, LOC285074, LSM5, LTBP2, LTBP3, LYPD1,
LYRM4, LYSET, MAFK, MALAT1, MAP3K14, MAP3K7, MAP7, MAPK8, MBNL1, MBNL2, MDC1, MDFIC, MEAK7, METTL2A, METTL2B, MICALL1, MICOS10, MISP, MMGT1, MMP10, MMS19, MNS1, MOAP1, MOB3B, MOCS3,
MRPL14, MRPL15, MRPL18, MRPS24, MRPS6, MSANTD3, MSH3, MT2A, MTMR11, MYO6, MYOF, NAA38, NALCN, NCOR1, NDRG1, NECTIN2, NEK9, NFATC3, NFE2L1, NFX1, NPTN, NUDT21, NUTF2, OGFOD1, OLR1,
PABPC3, PCSK5, PEX13, PGBD3, PHLDA1, PICALM, PJA1, PLCXD2, PLS3, PLXNA2, PMEPA1, PNPLA2, POLR1G, PPP1R13L, PPP2R5A, PPP6R3, PRR15, PTEN, PTGES, PTGFRN, PTHLH, PTPN21, PTPRK, PTPRU, RAB11FIP2,
RAB38, RAB6A, RAD9A, RAP2A, RAP2B, RAPGEF1, RASA2, RASAL2, RBMS1, RBPJ, RGS10, RIOK1, RNF5, RPL22L1, RPL27, RPL3, RPLP2, RTN4, RYBP, S100A10, S100A2, SACM1L, SAMD9, SCAF11, SCN7A,
SEC22B, SERF1A, SERPINB2, SERPINB7, SERPINE1, SFN, SFR1, SGPL1, SIGIRR, SIN3A, SKIC3, SKIL, SLC16A1, SLC4A11, SLC5A3, SLC7A1, SMAD1, SMAD7, SMIM3, SMOX, SNAI2, SNRPD3, SNRPE, SPAG9, SPRR1B,
SREBF1, SRI, SSBP3, STARD13, STK17A, STON2, SUN1, SUSD1, SVIL, SYTL2, TAF1A, TAF5L, TALDO1, TBCE, TCP1, TDRD3, TES, TFDP2, TGIF1, TGM2, THADA, THBS1, THOC6, THRAP3, TIMM22,
TINAGL1, TJP2, TMEFF1, TMEM267, TMEM45B, TMEM63A, TMEM87B, TMOD3, TNC, TNIP1, TOMM40, TOR1AIP1, TOR1AIP2, TP53, TP53BP2, TPD52, TRIM32, TRUB2, TSPAN15, TSPAN4, TSPYL1, TTF1, TUBB, TUBGCP4, TXNRD1,
UACA, UBC, UBR7, UBTD1, UGT1A1, UGT1A10, UGT1A3, UGT1A4, UGT1A5, UGT1A6, UGT1A7, UGT1A8, UGT1A9, UPP1, URB2, UTP25, VDAC2, VPS13C, WASH2P, WASH3P, WDFY3, WRAP53, YAE1, YY1, ZBTB35,
ZC3H12A, ZC3H13, ZDHHC3, ZFAS1, ZFP91, ZNF148, ZNF207, ZNF410, ZNFX1, ZNG1A, ZNG1E
